Organism: Homo sapiens
Source: Enrichr library COVID-19 Related Gene Sets 2021
Set type: gene sets from coronavirus studies: infection signatures, host interactors and screen hits
Resource: https://maayanlab.cloud/covid19/

Genes (331):
AAR2, AASS, AATF, ABCC1, ACAD9, ACADM, ACSL3, ADAM9, ADAMTS1, AGPS, AKAP8, AKAP8L, AKAP9, ALG11, ALG5, ALG8, ANO6, AP2A2, AP2M1, AP3B1, ARF6, ARL6IP6, ATE1, ATP13A3, ATP1B1,
ATP5MG, ATP6AP1, ATP6V1A, BAG5, BCKDK, BCS1L, BRD2, BRD4, BZW2, CCDC86, CDK5RAP2, CENPF, CEP112, CEP135, CEP250, CEP350, CEP43, CEP68, CHMP2A, CHPF, CHPF2, CISD3, CIT, CLCC1, CLIP4,
CNTRL, COL6A1, COLGALT1, COMT, COQ8B, CRTC3, CSDE1, CSNK2A2, CSNK2B, CUL2, CWC27, CYB5B, CYB5R3, DCAF7, DCAKD, DCTPP1, DDX10, DDX21, DNAJC11, DNAJC19, DNMT1, DPH5, DPY19L1, ECSIT, EDEM3,
EIF4E2, EIF4H, ELOB, ELOC, EMC1, ERC1, ERGIC1, ERLEC1, ERMP1, ERO1B, ERP44, ETFA, EXOSC2, EXOSC3, EXOSC5, EXOSC8, F2RL1, FAM162A, FAM8A1, FAR2, FASTKD5, FBLN5, FBN1, FBN2, FBXL12,
FKBP10, FKBP15, FKBP7, FOXRED2, FYCO1, G3BP1, G3BP2, GCC1, GCC2, GDF15, GFER, GGCX, GGH, GHITM, GIGYF2, GLA, GNB1, GNG5, GOLGA2, GOLGA3, GOLGA7, GOLGB1, GORASP1, GPAA1, GPX1,
GRIPAP1, GRPEL1, GTF2F2, HDAC2, HEATR3, HECTD1, HMOX1, HOOK1, HS2ST1, HS6ST2, HSBP1, HYOU1, IDE, IL17RA, IMPDH2, INHBE, INTS4, ITGB1, JAKMIP1, LARP1, LARP4B, LARP7, LMAN2, LOX, MAP7D1,
MARK1, MARK2, MARK3, MAT2B, MDN1, MEPCE, MFGE8, MIB1, MIPOL1, MOGS, MOV10, MPHOSPH10, MRPS2, MRPS25, MRPS27, MRPS5, MTARC1, MTCH1, MYCBP2, NARS2, NAT14, NDFIP2, NDUFAF1, NDUFAF2, NDUFB9,
NEK9, NEU1, NGDN, NGLY1, NHERF1, NIN, NINL, NLRX1, NOL10, NPC2, NPTX1, NSD2, NUP210, NUP214, NUP54, NUP58, NUP62, NUP88, NUP98, NUTF2, OS9, PABPC1, PABPC4, PCNT, PCSK6,
PDE4DIP, PDZD11, PIGO, PIGS, PITRM1, PKP2, PLAT, PLD3, PLEKHA5, PLEKHF2, PLOD2, PMPCA, PMPCB, POFUT1, POGLUT2, POGLUT3, POLA1, POLA2, POR, PPIL3, PPT1, PRIM1, PRIM2, PRKACA, PRKAR2A,
PRKAR2B, PRRC2B, PSMD8, PTBP2, PTGES2, PUSL1, PVR, QSOX2, RAB10, RAB14, RAB18, RAB1A, RAB2A, RAB5C, RAB7A, RAB8A, RAE1, RALA, RAP1GDS1, RBM28, RBM41, RBX1, RDX, REEP5, REEP6,
RETREG3, RHOA, RIPK1, RNF41, RPL36, RRP9, RTN4, SAAL1, SBNO1, SCAP, SCARB1, SCCPDH, SDF2, SELENOS, SEPSECS, SIGMAR1, SIL1, SIRT5, SLC25A21, SLC27A2, SLC30A6, SLC30A7, SLC30A9, SLC44A2, SLU7,
SMOC1, SNIP1, SPART, SRP19, SRP54, SRP72, STC2, STOM, STOML2, SUN2, TAPT1, TARS2, TBCA, TBK1, TBKBP1, TCF12, THTPA, TIMM10, TIMM10B, TIMM29, TIMM8B, TIMM9, TLE1, TLE3, TLE5,
TM2D3, TMED5, TMEM39B, TMEM97, TOMM70, TOR1A, TOR1AIP1, TRIM59, TRMT1, TSLIG3A, TUBGCP2, TUBGCP3, TYSND1, UBAP2, UBAP2L, UBXN8, UGGT2, UPF1, USP13, USP54, VPS11, VPS39, WASHC4, WFS1, YIF1A,
ZC3H18, ZC3H7A, ZDHHC5, ZNF318, ZNF503, ZYG11B

Gene set: 332 proteins enriched in  AP-MS using various SARS-CoV-2 proteins as bait from Gordon et al. (2020)
